microRNA set: positive regulation of phospholipase C activity
Species: Homo sapiens
Database: miEAA, miRPathDB GO Biological process mature

microRNAs (5):
- hsa-miR-200c-3p
- hsa-miR-200b-3p
- hsa-miR-133b
- hsa-miR-146b-5p
- hsa-miR-22-3p
